Organism: Mus musculus
Source: NCI-Nature Pathway Interaction Database, Enrichment Map gene sets
Note: members projected from human orthologs

Genes (51):
Prf1 Map2k2 Il2rb B2m Eomes H2-Q10 Fos Kras Prkce Braf Junb Hras Ifng Tnfrsf4 Nfatc3 Il2ra Ifnar2 Tnf Elk1 Raf1 Nras Cd247 Fosl1 Mapk1 Fasl
Ifnar1 Il2rg Tnfrsf9 Ptpn7 Nfatc2 Prkcb Nfatc1 Cd8b1 Cd3d Mapk9 Egr4 Ifna16 Cd8a Cd3g Prkca Il2 Mapk8 Cd3e Prkcq Stat4 Egr1 Map2k1 Mapk3 Jun Tnfrsf18
Gzmb

Pathway: Downstream signaling in naive CD8+ T cells
